# positive regulation of sister chromatid cohesion

Organism: Mus musculus
Source: Gene Ontology annotations
Aspect: biological process
Evidence codes: IEA electronic annotation; IMP mutant phenotype; ISO sequence orthology; ISS sequence or structural similarity

Any process that activates or increases the frequency, rate or extent of sister chromatid cohesion.

Genes annotated directly (5):
- 1810009A15Rik (RIKEN cDNA 1810009A15 gene): involved in, ISS; IEA; ISO
- Rad21 (RAD21 cohesin complex component): involved in, IEA; ISO
- Sfpq (splicing factor proline/glutamine rich (polypyrimidine tract binding protein associated)): acts upstream of or within, IMP PMID:20813759
- Ddx11 (DEAD/H box helicase 11): involved in, ISS
- Fen1 (flap structure specific endonuclease 1): involved in, ISO

Further genes annotated to more specific terms (7):
Sgo2a, Macroh2a1, Slf1, Nsmce2, Slf2, Bub1, Smc5

Identifier: GO:0045876
Synonyms: up regulation of sister chromatid cohesion; up-regulation of sister chromatid cohesion; upregulation of sister chromatid cohesion
Parent terms: is a regulation of sister chromatid cohesion; is a positive regulation of cell cycle process; is a positive regulation of chromosome organization
Regulates: positively regulates sister chromatid cohesion
Child terms with annotated genes: positive regulation of maintenance of sister chromatid cohesion (7)
